# Effector CD8+ T cell, Airway

Organism: Homo sapiens
Source: CellMarker 2.0
Tissue: Airway
Condition: normal

Marker genes (1):
- CD8A (CD8 subunit alpha): reported as CD8; experiment (PMID 33765436)

Cell Ontology: CL:0001050
Papers: Longitudinal profiling of respiratory and systemic immune responses reveals myeloid cell-driven lung inflammation in severe COVID-19. Immunity 2021 (PMID 33765436)
